Organism: Homo sapiens
Source: Enrichr library Rummagene transcription factors
Set type: gene sets mined from supplementary tables of open-access papers
Resource: https://rummagene.com/

Genes (10):
- ADORA2B (adenosine A2b receptor)
- ATP1A3 (ATPase Na+/K+ transporting subunit alpha 3)
- EPHB6 (EPH receptor B6)
- GNAQ (G protein subunit alpha q)
- ITGA11 (integrin subunit alpha 11)
- LAMA2 (laminin subunit alpha 2)
- NOS1 (nitric oxide synthase 1)
- PLA2G2C (phospholipase A2 group IIC)
- PLCB1 (phospholipase C beta 1)
- PPP3CA (protein phosphatase 3 catalytic subunit alpha)

Set: PMC3102637-1471-2105-12-99-S2.XLSX-11 Sigpathways In AA P 0 001-Unnamed 41 TEAD1
Study: PMC3102637
